# glucuronate-2-sulfatase activity

Organism: Macaca mulatta
Source: Gene Ontology annotations
Aspect: molecular function
Evidence codes: IBA biological aspect of ancestor; IEA electronic annotation

Catalysis of the hydrolysis of the 2-sulfate groups of the 2-O-sulfo-D-glucuronate residues of chondroitin sulfate, heparin and heparitin sulfate.

Genes annotated directly (1):
- ARSK (arylsulfatase family member K): enables, IBA; IEA

Identifier: GO:0015024
Synonyms: glucuronate-2-sulphatase activity
Parent terms: is a sulfuric ester hydrolase activity
